PMC3595223-pone.0059056.s004.xlsx-TS2-DD Genes up-Table S2 Genes That Show Higher Gene Expression In DD Samples With A P-Value Of 0 05 And A Fold Change Of 2
Homo sapiens, Enrichr library Rummagene signatures

Study: PMC3595223
Set type: gene sets mined from supplementary tables of open-access papers
Resource: https://rummagene.com/

Labelled up (315):
ABCC3, FCN2, CYGB, CD70, EFEMP1, MEIS3P2, PROK2, STXBP2, SIAH2, NDUFS7, H1-4, ABCB6, COXFA4L2, CPZ, LONP1, SORBS2, CDR2L, ANK3, SEL1L3, HYOU1, RGL2, RNF41, IMPA2, SFRP4, GDPD5,
GPT2, DACT1, KCNJ18, FASTK, IGSF8, TYMP, MAPK11, STK32C, H4C9, BSCL2, TNIP1, IER5L, KCNT2, COL4A4, ABTB1, CRLF1, IER3, CACNG6, CRIP2, PCK2, ZNF395, CMTM3, METTL25B, FAM174B, TMEM134,
WAS, APLN, CCN1, EPB41L4A, ABCA3, DAPK1, H4C1, H4C6, THBS3, SOX4, FGF11, RBCK1, SORCS2, PRG4, ARHGEF19, EIF4EBP1, SPON1, CHP2, COL4A1, ALPL, KCNK7, SOCS3, THBS4, NDRG1, PDK1,
DDX51, ACSS1, GALNT18, PFKFB4, WARS1, TUFM, CILP2, RCOR2, MLLT1, MOCOS, MEIS3P1, MRPL12, ABHD16A, FOXP1, LOXL2, FKBP10, B4GALT2, CLMN, KCNH1, CHI3L1, BOK, IMMP2L, FOSL2, WNT2, DHRS13,
ITGB2, AJUBA, ST3GAL3, SLC48A1, KLK9, HILPDA, SESN2, ARHGAP28, PTGES2, DGKD, RNPEPL1, RCC2, GPR176, MTHFD2, CILP, GSC, PHPT1, NOL3, PAPPA2, GGT7, SCRG1, SIK1, HEXD, COL5A2, GPI,
RSPO1, GMEB2, COL15A1, EFNB3, H4C14, CHST6, PGM1, MKNK2, MTFP1, TRIB2, AMOTL2, TMEM121, ADAMTS10, NLGN4X, CPA4, ADAMTS2, PFKFB3, H4C16, IL27RA, ADAM15, ARHGEF2, H4C2, PTPN3, TMEM132A, PDK3,
CTU1, H1-2, IMPDH2, EFNA3, SYT7, FZD1, PEX6, RNH1, ADGRA2, MEIS3, CHST5, MAF, ECI1, H4C3, PTPRU, FBP1, HACL2, PHGDH, NT5DC2, ITGA11, ITM2C, VASH1, ADAMTS3, ELAPOR2, NEDD9,
ELN, CRYBB3, GATA6, KCNJ12, KRT33A, VCAM1, NAALADL1, GATD3, TSPAN17, ABLIM1, NLGN4Y, NTRK3, NFKBIZ, NTMT1, SERPINA3, SYNPO, RDH10, EXOSC5, STAC, NRG1, SMO, DEPP1, H4C4, H4C11, MPP7,
SLC33A2, CALCA, MELTF, EYA4, LMBR1L, TEX47, SLC13A3, NUAK1, RUBCNL, WDR54, SLC75A1, PKNOX2, NTRK2, MNMIP1, MSC, TSC22D3, SYBU, COL4A2, KCTD15, ANKZF1, WDR18, PPP2R2B, SPAG4, TM6SF1, ASPHD2,
TIAM2, FKBP4, H4C13, SLC2A1, HOXA13, SULF2, SLC6A9, SEMA3B, PFKL, RUSF1, CHAC1, PDLIM3, RCAN1, VWA5A, PVR, CXCL16, QSOX1, MAZ, ANKRD37, ARFGEF3, MIF, KCNG1, GMDS, COMP, FGF9,
SSTR3, FCN1, PPM1M, TRIB3, RCC1, PALM, PLOD2, DPYSL4, NRCAM, H4C12, MTA1, H4C15, KLHL35, ADM2, CGREF1, ME3, TBL2, KDM4B, CADM1, ANGPTL4, NLRX1, PHB1, TPD52L1, TFAP2B, KCND3,
NUBP2, TXNIP, GYS1, ANKRD13B, YBX2, H4C5, CSF2RB, UNC5B, PPP1R1C, ECSIT, TP53I11, LOXL3, RBP4, COL5A1, SLC2A5, SERPINH1, PTPRD, H4C8, PTPRO, GTPBP2, SBNO2, DDIT4, LSP1, TLE2, HDHD5,
SMOC2, CTDSP1, PEX10, GALNT13, FMOD, CBS, SLC7A5, NALCN, SBF1, APH1A, CADM4, VLDLR, FPGS, LRRC23, MRPL17
